PD148000
Homo sapiens, Probes & Drugs

Targets (11):
- KDM4E (lysine demethylase 4E): biochemical pActivity 4.45
- L3MBTL1 (L3MBTL histone methyl-lysine binding protein 1): biochemical pActivity 5.35
- THRB (thyroid hormone receptor beta): biochemical pActivity 4.55
- FTL (ferritin light chain): biochemical pActivity 4.6
- IMPA1 (inositol monophosphatase 1): biochemical pActivity 4.95
- PLEC (plectin): biochemical pActivity 5.67
- M1AAP: biochemical pActivity 4.13
- HPGD (15-hydroxyprostaglandin dehydrogenase): biochemical pActivity 4.55
- BLM (BLM RecQ like helicase): biochemical pActivity 5.85
- FBXO3 (F-box protein 3): biochemical pActivity 5.62
- ALDH1A1 (aldehyde dehydrogenase 1 family member A1): biochemical pActivity 4.82
